BZO2H1 (AT4G02640)
Arabidopsis thaliana, AGRIS AtRegNet

Confirmed direct targets, PMID 25533953 (1):
AT4G28370

Confirmed direct targets, activated, PMID 12657652 (1):
- SESA3 (seed storage albumin 3)
